# nucleosome binding

Organism: Schizosaccharomyces pombe
Source: Gene Ontology annotations
Aspect: molecular function
Evidence codes: EXP inferred from experiment; IBA biological aspect of ancestor; IDA direct assay; IPI physical interaction; ISS sequence or structural similarity

Binding to a nucleosome, a complex comprised of DNA wound around a multisubunit core and associated proteins, which forms the primary packing unit of DNA into higher order structures.

Genes annotated directly (19):
- lsd2 (histone demethylase SWIRM2): contributes to, IDA PMID:17371846
- set9 (histone lysine H4-K20 methyltransferase Set9): enables, IPI with hhf1 PMID:19250904
- phf1 (PHD finger domain-containing protein Phf1): contributes to, IDA PMID:17371846
- phf2 (Lsd1/2 complex PHD finger domain-containing protein Phf2): contributes to, IDA PMID:17371846
- lsd1 (histone demethylase SWIRM1): contributes to, IDA PMID:17371846
- hrp3 (CHD family chromatin remodeller Hrp3): enables, IDA PMID:33670267
- pap1 (DNA-binding transcription factor, oxidative stress-responsive Pap1/Caf3): enables, EXP PMID:40015273
- slm9 (histone H3.3-H4 chaperone, HIR complex WD repeat subunit Hip2): contributes to, IBA
- ani1 (FKBP-type peptidyl-prolyl cis-trans isomerase): enables, IDA PMID:36423630
- hip3 (histone chaperone Hip3): contributes to, IBA
- pcr1 (DNA-binding transcription factor Pcr1): enables, EXP PMID:40015273
- dpb3 (DNA polymerase epsilon Dpb3): enables, EXP (happens during S phase; part of DNA replication-dependent chromatin assembly) PMID:38479839
- atf1 (Atf-CREB family transcription factor Atf1): enables, EXP PMID:40015273
- clr4 (histone lysine H3-K9 methyltransferase (Suv39) Clr4): enables, EXP (has input UniProtKB:P62799; has input UniProtKB:P02281; has input UniProtKB:P06898; has input UniProtKB:A0A310TTQ1) PMID:31165882; IPI with UniProtKB:A0A310TTQ1, UniProtKB:P02281, UniProtKB:P06898, UniProtKB:P62799 PMID:31165882
- dpb4 (DNA polymerase epsilon subunit Dpb4): enables, EXP (happens during S phase; part of DNA replication-dependent chromatin assembly) PMID:38479839
- mit1 (SHREC complex ATP-dependent chromatin remodeller Mit1): enables, IDA (occurs in heterochromatin) PMID:24662054
- mcm2 (MCM DNA helicase complex subunit Mcm2): enables, EXP (happens during S phase; part of DNA replication-dependent chromatin assembly) PMID:38479839
- hip1 (histone chaperone Hip1): contributes to, IBA
- pob3 (histone H2A-H2B chaperone, FACT complex subunit Pob3): enables, EXP (happens during S phase; part of DNA replication-dependent chromatin assembly) PMID:38479839; IBA

Genes annotated directly: enables, IBA (5):
- arp6 (Swr1 actin-like protein Arp6)
- rtt106 (histone H3.3 H4 heterotetramer chaperone Rtt106)
- spt16 (histone H2A-H2B chaperone, FACT complex subunit Spt16)
- spt6 (transcription elongation factor Spt6)
- vps71 (Swr1 complex histone chaperone module subunit Vps71)

Complexes and other annotated entities (1):
- Swr1 chromatin remodelling complex: enables, ISS

Identifier: GO:0031491
Parent terms: is a chromatin binding; is a protein-containing complex binding
